central zone of dorsal telencephalon
Danio rerio, Alliance of Genome Resources curated wild-type expression

Telencephalic nucleus which is centrally located and is surrounded by the other four dorsal telencephalic regions. From Neuroanatomy of the Zebrafish Brain.

Identifier: ZFA:0000487
Synonyms: area dorsalis telencephali, zona centralis; central zone of D; Dc
Parent terms: is a telencephalic nucleus; part of dorsal telencephalon
Aspect: zebrafish anatomy

Genes expressed here (23):
- gad1b (glutamate decarboxylase 1b): (Adult, RNA in situ) PMID:25145867
- mir92b (microRNA 92b): (Adult, RNA in situ) PMID:17711588
- dre-mir-153a (microRNA 153a): (Adult, RNA in situ) PMID:17711588
- kiss1ra (KISS1 receptor a): (Adult, immunohistochemistry) PMID:31471710
- anos1b (anosmin 1b): (Adult, RNA in situ) PMID:22472058
- pou3f3b (POU class 3 homeobox 3b): (Adult, RNA in situ) PMID:25556858
- slc17a6a (solute carrier family 17 member 6a): (Adult, RNA in situ) PMID:25145867
- septin5a (septin 5a): (Adult, RNA in situ) PMID:28261064
- dyrk1aa (dual-specificity tyrosine-(Y)-phosphorylation regulated kinase 1A, a): (Adult, RNA in situ) PMID:34090874
- dyrk1ab (dual-specificity tyrosine-(Y)-phosphorylation regulated kinase 1A, b): (Adult, RNA in situ) PMID:34090874
- mpz (myelin protein zero): (Adult, immunohistochemistry) PMID:21452240
- septin3 (septin 3): (Adult, RNA in situ) PMID:28261064
- zbtb18 (zinc finger and BTB domain containing 18): (Adult, RNA in situ) PMID:26107416; (Adult, RNA in situ) PMID:25556858
- septin5b (septin 5b): (Adult, RNA in situ) PMID:28261064
- adipor1a (adiponectin receptor 1a): (Adult, RNA in situ) PMID:30843204
- lrrtm4l1 (leucine rich repeat transmembrane neuronal 4 like 1): (Adult, RNA in situ) PMID:40183503
- id2a (inhibitor of DNA binding 2a): (Adult, RNA in situ) PMID:26107416
- fosab (Fos proto-oncogene, AP-1 transcription factor subunit b): (Adult, RNA in situ) PMID:25145867
- adipor1b (adiponectin receptor 1b): (Adult, RNA in situ) PMID:30843204
- crhb (corticotropin releasing hormone b): (Adult, RNA in situ) PMID:17436299
- maoa (monoamine oxidase a): (Adult, RNA in situ) PMID:16917825
- adipor2 (adiponectin receptor 2): (Adult, RNA in situ) PMID:30843204
- dre-mir-221 (microRNA 221): (Adult, RNA in situ) PMID:17711588
